CHST1 (Homo sapiens): relations recorded in MSigDB transcription factor motif sets

CHST1 has its expression controlled by BACH1; BACH2; DBP; IRF1; IRF8; JUN; PITX2; RORA; ZEB1.